# TG(20:3(5Z,8Z,11Z)/22:6(4Z,7Z,10Z,13Z,16Z,19Z)/18:3(6Z,9Z,12Z))

Organism: Homo sapiens
Source: Harmonizome dataset HMDB Metabolites of Enzymes
Set type: metabolite
Association: protein-metabolite associations by manual literature curation
Measurement: association by literature curation

Genes (34):
PNLIP CPT1B APOB SLC27A1 APOA5 LPL CPT1A MOGAT1 APOA4 APOC3 PNPLA4 CETP MGLL DGAT2 CEL CD36 PNLIPRP1 PNPLA3 LIPC APOA1 LIPA PNLIPRP2 MOGAT2 APOE LIPE
MTTP P4HB MOGAT3 CPT2 PLB1 LIPF CES1 LIPG DGAT1

Link: http://www.hmdb.ca/metabolites/HMDB51377
